S33 non-peptidase homologs (S33-NPH)
Drosophila melanogaster, FlyBase gene groups

Identifier: FBgg0001505
Parent terms: subgroup of Serine-type non-peptidase homologs (S-NPH)

Members (6):
CG14717, CG2059, CG2082, Jheh1, Jheh2, Jheh3
